Gene list: regulation of interferon-beta production
Species: Homo sapiens
Database: Harmonizome dataset GO Biological Process Annotations 2023
Description: Any process that modulates the frequency, rate, or extent of interferon-beta production. (Gene Ontology, GO_0032648)
Link: http://amigo.geneontology.org/amigo/term/GO_0032648
Set type: biological process
Association: gene-biological process associations from curated gene annotations
Measurement: association by literature curation

Genes (51):
LILRB1, RNF216, TRIM65, OAS2, TLR4, ISG15, OAS1, RIGI, POLR3A, CACTIN, IRF7, TLR9, MAVS, TOMM70, DDX3X, IRF5, IRF3, POLR3G, MORC3, PTPN11, RIOK3, TIRAP, SIRPA, NLRC3, TLR7,
PPM1B, RIPK2, TLR2, HSP90AA1, POLR3C, TRIM56, RNF135, OAS3, TLR3, POLR3D, TBK1, ARRDC4, POLR3B, DHX9, IFIH1, FLOT1, POLR3F, TLR8, REL, TRAF3, IRF1, PTPRS, RELB, PYCARD, YY1,
STING1
